Polymorphous Corneal Dystrophy
Homo sapiens, Harmonizome dataset DisGeNET Gene-Disease Associations

Link: https://www.disgenet.org/browser/0/1/0/C0339284
Set type: disease
Association: gene-disease associations curated from genetic association studies
Measurement: genetic association by data aggregation from genome-wide association and other genetic association studies

Genes (14):
- BCL2L1 (BCL2 like 1)
- COL4A3 (collagen type IV alpha 3 chain)
- COL8A2 (collagen type VIII alpha 2 chain)
- CTNNB1 (catenin beta 1)
- GRHL2 (grainyhead like transcription factor 2)
- ID1 (inhibitor of DNA binding 1)
- KAT14 (lysine acetyltransferase 14)
- KRT19 (keratin 19)
- OVOL2 (ovo like zinc finger 2)
- PET117 (PET117 cytochrome c oxidase chaperone)
- SLC4A11 (solute carrier family 4 member 11)
- TGFB2 (transforming growth factor beta 2)
- VSX1 (visual system homeobox 1)
- ZEB1 (zinc finger E-box binding homeobox 1)
